Organism: Mus musculus
Source: singleCellBase
Tissue: Vessel

Markers, PMID 30962620 (1):
- Pdgfra (platelet derived growth factor receptor, alpha polypeptide)

Cell type: Fibroblasts-like cells, Vessel
Papers: Evaluating measures of association for single-cell transcriptomics
